Thermoproteus tenax: curated Gene Ontology annotations
Source: UniProt-GOA
Evidence codes: IDA direct assay

2-dehydro-3-deoxy-phosphogluconate aldolase activity (molecular function, GO:0008675)
- kdgA (2-dehydro-3-deoxy-D-gluconate/2-dehydro-3-deoxy-phosphogluconate aldolase): enables, IDA PMID:18186475

2-dehydro-3-deoxygluconokinase activity (molecular function, GO:0008673)
- kdgK (2-dehydro-3-deoxygluconokinase): enables, IDA PMID:15869466

ATP binding (molecular function, GO:0005524)
- kdgK: enables, IDA PMID:15869466

NAD binding (molecular function, GO:0051287)
- gapN (NAD(P)-dependent glyceraldehyde-3-phosphate dehydrogenase): enables, IDA PMID:11842090

NADP binding (molecular function, GO:0050661)
- gapN: enables, IDA PMID:11842090

gluconate dehydratase activity (molecular function, GO:0047929)
- gad (D-gluconate dehydratase): enables, IDA PMID:15869466

glyceraldehyde-3-phosphate dehydrogenase (NADP+) (non-phosphorylating) activity (molecular function, GO:0008886)
- gapN: enables, IDA PMID:9497334

nucleotide binding (molecular function, GO:0000166)
- kdgK: enables, IDA PMID:15869466

carbohydrate metabolic process (biological process, GO:0005975)
- gad: involved in, IDA PMID:15028704

phosphorylation (biological process, GO:0016310)
- kdgK: involved in, IDA PMID:15869466
